# PURG (purine rich element binding protein G)

Organism: Homo sapiens
Source: ChEA3, ARCHS4 co-expression library
Content: the 300 genes whose expression follows the factor's most closely across public RNA-seq samples

Co-expressed genes (300):
TMEM200C, FZD3, RIC3, PTPRD, TUBA1A, RUFY3, MTCL3, STOX2, TTC3, NREP, MAP1B, MAP2, NOVA1, ABI2, NCAM1, RTN1, NKAIN4, ADGRL3, UCHL1, AUTS2, CRMP1, TUBB2B, FOXG1, POU3F2, GPM6A,
WASF1, CTNNA2, KIF5C, SOX11, CCDC34, ZNF536, MAP6, NWD2, PGAP4, FUT9, MAGED4B, TRIM2, KIF1B, CLASP2, CSRNP3, DPYSL5, MLLT11, GTF2IP1, CHN1, KIAA0408, KALRN, PPFIA2, MYT1L, MSANTD3-TMEFF1, STMN4,
POU3F3, ANK2, FNBP1L, ADGRA1, GSTA4, LONRF2, CCDC88A, LSAMP, NBEA, ELAVL4, MYEF2, ST8SIA2, LHX5, ATAT1, CDH2, RBFOX2, SYT11, MAPK10, PAK3, TAGLN3, TMSB15A, PREPL, GPC2, NAV1, DCLK1,
ENC1, HOMER1, R3HDM1, KCNIP4, INA, KIAA1549L, DCC, SEPTIN3, CELF5, FAM171A2, CTNND2, MCHR1, GRIA1, CLVS2, PGAP1, ZFHX4, PHF21B, TCEAL7, BEX1, TCF4, CACNG7, ZNF532, ELAVL2, BAZ2B, SYT1,
NPM1P40, STMN1, CEP170, DLG2, STMN2, KIF21A, SLC68A1, TMEM35A, SNAP23P1, TCAF1, SCN3A, CADM2, FAM13C, ARHGAP21, KIDINS220, CDK5R1, KIF3A, NPAS3, LHX2, PNMA8A, LRRC49, ZC2HC1A, MARCKS, ATCAY, PHYHIPL,
ELAVL3, FAT3, ERC2, NUDT11, SPACA9, ANKS1B, CHL1, APC, MAGED4, ADGRB3, CNKSR2, BEX4, NRXN3, DOCK3, TTC9B, SLITRK5, MYT1, SCN8A, NAP1L3, NTRK3, DCLK2, PCDHB2, SOX1, XKR4, DPYSL3,
KLHL23, NMNAT2, NDN, BRSK2, SGIP1, ANXA11, AKAP6, NELL2, DNER, FAXC, FXYD6, PAK5, TRIM36, KLHL7, SCN2A, NRCAM, MAGI2, SRRM4, NSG2, GNG3, ELMOD1, BSN, TMEM178B, MAGI1, MARK1,
SHC3, WDR17, PFN2, DPYSL4, HSPD1P14, FRRS1L, SOX21, CCNI, FIGN, SLITRK4, PKIA, GDAP1, ADD2, HACE1, AGPAT4, REEP1, GDAP1L1, BLCAP, MAPT, WSB1, FEZ1, CFL1P1, CNTFR, GABRB3, GAREM2,
QKI, SV2A, ROBO1, PGM2L1, PNMA2, EPHA4, SANBR, GAP43, RCN2, NDST3, KCNT2, SOX2, TIA1, MAPK8, TMOD2, RUNX1T1, ADAM23, LRCH2, MEX3A, ATP8A2, MORN4, JPT1, NRXN1, DMRTC1, IFT81,
PCLO, IL17RD, OLFM1, GNG2, TUB, CELF4, NOVA2, SBK1, RAB3C, WDR47, PIANP, WNK3, TMSB15B, NKAIN1, NDRG4, CLIP3, TMEM59L, AMPH, ARHGEF9, PCDH9, HSDL1, ATL1, SEMA5B, FGF9, PNISR,
KIAA1549, PBX3, RUFY2, LRP8, MAB21L3, TENM4, PRKACB, MATCAP1, FAM171A1, GRIA4, ZIC1, APBB1, BEND5, TUBB3, BASP1, TUBB2A, GPR173, KIF3C, ARL3, ACTL6B, WASF3, RAB6B, ABAT, DNAJC18, LUC7L3,
ATP6V1G2, SSBP3, FAM161A, NLGN1, CEP290, WDR1, SEZ6L, SRGAP3, MARCKSL1, ZNF608, SKIDA1, RPS15AP38, CCDC112, NR2F1, HECW1, CXADR, GPR158, TOX3, SNAP91, HMGCS1, ENO2, NFASC, SLITRK1, TAFA5, PSD3
